# cell periphery

Organism: Homo sapiens
Source: Harmonizome dataset COMPARTMENTS Text-mining Protein Localization Evidence Scores
Set type: cellular component
Association: protein-cellular component associations from automated text-mining of biomedical literature
Measurement: association by text-mining

The part of a cell encompassing the cell cortex, the plasma membrane, and any external encapsulating structures. (Gene Ontology, GO_0071944)

Genes (3173):
DNAH8, INS, CAV1, CD4, DMD, CALM1, CALM2, CALM3, NT5E, AKT1, ALPP, ALPL, ALPG, DECR1, SRC, ALB, INSR, CDH1, FN1, MGAM, ADCY2, LYZ, NOTCH1, CD86, HLA-B,
CAV3, ANK1, TNF, EPB41, SLC2A1, PLEK, CAT, TF, EGFR, PLA2G1B, ANXA5, DAG1, KCNJ11, CD80, CD59, CD40, RAC1, SOD2, RAC3, PTH, GCG, CASR, ATP11A, ABCC8, EZR,
ICAM1, CD79A, AQP2, FTH1, CFTR, FTL, SUCLG2, ABCB1, CD44, TFRC, PSEN1, CDC42, TLR2, HRAS, STIM1, CTNNB1, NOS3, GJA1, SPTB, IL2, MSN, LAP3, AQP4, KNG1, NCSTN,
ATP2B1, VCL, TLR4, BMPR2, TGFB1, DNM2, SEPTIN5, SLC8A1, ANPEP, CD55, SEBOX, RDX, LPO, ATP2B2, ITGAM, LCK, ATP4A, C5AR1, ATP12A, CASP8, CASP3, NSF, IL1B, PRF1, IGF1,
SLC4A1, RHO, ORAI1, CIITA, AQP1, SCARB1, TJP1, ARF6, APH1A, TRAC, ACP3, DPP4, CD36, APP, AQP3, ACHE, PSENEN, ERBB2, DYSF, LCT, CACNA1S, GRB2, IRS1, UTRN, CAV2,
ITGA2, STX4, BACE1, CSN1S1, TRPC1, RYR1, ITGA4, NPR1, CDH2, GUCY2C, RAC2, NOX1, SGCA, PIGA, BMP4, STX1A, GNA11, PRNP, ACE, ANXA2, SST, GNAQ, THY1, GNA15, CD5,
SLC2A2, POMC, FYN, B2M, LYN, SPG7, BMP2, SNAP23, FASLG, FADD, VCAM1, ESR1, ADRB2, MME, BMPR1A, SGCD, GSTA4, CTNND1, GSTA3, GSTA1, GSTA2, MGAT4C, CSF2, CD19, GPX4,
NOX4, IL6, NGF, GPX5, SCARB2, GPX1, SYK, TRPC3, PTPN11, GGT1, ZHX2, HLA-A, ATP2B4, TNFSF10, AGPS, NHERF1, BSG, MIP, ERVW-1, CR1, GOT2, SI, JUP, P2RX7, JUN,
KCNJ8, ADSL, AVP, MARCKS, KCNMA1, HLA-DRB1, CYBA, ABCG2, QDPR, CD69, SELL, NPPA, GLB1, CD46, MMP2, FLOT1, GYPE, CD9, BCR, TAP1, EPS15, GAPDH, MYD88, ATP2B3, CAVIN1,
ABCA1, CAST, GUSB, PTPN3, MBTPS1, OCLN, MANBA, LTF, ARRB1, TP53, GNRH1, AQP5, HSPA4, CLEC2B, NEU3, GCGR, LAMP1, RALA, SGCG, LDLR, KRAS, NOG, TREH, PLCG1, CD40LG,
OPRM1, VAMP2, ITGA2B, RGS4, F3, CD63, APOE, FGF2, SLC16A3, IL4, PXN, SLC6A4, CALCA, PTEN, VAMP3, TAC1, DLL1, TSPO, ZP3, CBL, ITGA5, STX3, SMPD1, TNFRSF1A, CDH5,
CA2, ABCC3, CCK, PRL, MMP9, SERPINA4, CD83, ADCY6, VEGFA, CLEC3A, NEDD4L, ARRB2, EXOC3, PLAU, TRPV5, SELP, ADCY8, CTSA, VIP, TRPC6, SMPD2, ITGA6, IL2RA, TRH, CDSN,
SLC16A4, SDC1, CLEC10A, ANXA1, SLC27A1, PGLYRP1, CD276, MPO, NCAM1, SGK1, BMPR1B, CD34, PTPN12, IL1A, VAPA, ADAM10, SLC29A1, EEA1, EXOC7, FGF1, PTPRD, ADCY5, LRP2, PLD2, SEPTIN7,
ADCY4, CXCL8, CD81, SPTA1, MUC1, ITGAL, MADCAM1, NOD2, AQP7, BMP7, CD38, EXOC2, PLG, LAMA2, EDN1, G6PD, KCNJ12, CTTN, BAX, CCR5, REN, GRIA1, RAP2B, ABCB4, CD47,
TRPV1, SAR1A, ADCY7, ABCC1, CD1D, RGS2, GSR, ADCY10, ADCY9, HSPD1, ACTG1, SLC6A1, PGLYRP2, ABCC2, ADCY3, RAB1B, VAV1, TRPV6, NRAS, FURIN, ENTPD2, SLC10A1, ARF3, ADAM2, CSN3,
SGCB, GYPC, PKD1, CASQ2, SPTAN1, STAT3, ADCY1, CD58, IGHV3-30, NHERF2, FLOT2, GNRHR, SLC16A2, RHOQ, CXCL12, RAB8A, CASQ1, CALR, RAB11A, PRKD1, KCNJ2, MYLK, NOX5, VWF, PTGS2,
PARP1, TRPC4, ANXA6, IL10, TIMM23, CD247, SYP, LGALS3, IFNA1, HLA-DMA, TNFSF13B, EXOC6, FXYD1, JAK2, CDKN2A, FOXP3, SLC5A5, STXBP1, KLRK1, CCND1, NPS, SLC3A1, AQP8, ANK2, DNTT,
PANX1, PLSCR1, SPP1, PYGL, KLRA1P, STOM, FOS, LAT, HLA-C, PYGB, STXBP3, CD79B, ACTB, CCR7, PYGM, HK1, ABCC4, MBP, AMPH, C3, PSEN2, HBG2, NTS, GRK2, ANLN,
RAB27A, TGOLN2, KCNQ1, SLC8A2, SELE, CTLA4, MCF2, PTPA, HLA-E, ITGAE, JAG1, YME1L1, DSP, AP1M2, CD3G, ITGB3, LCP2, ADAM17, GJB1, CCL2, F2, SLC16A1, LPA, CD151, STIM2,
HSP90AA1, ADA, CSK, ANK3, ARAF, TAT, CNR1, TG, GPER1, KCNA5, PTHLH, APOA1, NF2, LGALS7, SLC1A5, ATP7A, RAB3A, MAPK8, ARF1, CD48, PCLAF, CARS1, NUMB, MAPK3, PLN,
MRC1, CD22, BCL2L1, CARD17P, PI3, HAMP, IQGAP1, MMP14, FLNA, PKD2, RHAG, CFP, SLC6A7, SYT1, CAMP, BTK, CANX, GAST, IGF1R, RALB, FMN1, LAMB2, BST2, LEP, ARHGDIA,
MAPK14, CTSB, RASA1, G6PC1, HAS1, GRP, STX2, SLC6A2, SLC9A3, CHRNA4, TRPV4, NGFR, AP2M1, ELANE, SMAD4, NOTCH4, MTOR, VDR, PTCH1, MET, TSG101, GSN, TIMP2, M6PR, TBC1D4,
SSPN, ITPR3, LGALS1, ITGB1, CXCL9, SLC1A2, EDNRA, ESR2, CD82, CTSD, AKT2, PDZK1, CALB1, DUOX1, TYRO3, NEDD4, CLEC7A, SLC18A2, TPM1, CYBB, ITPR1, SIRPA, RFX5, PLS1, SLC16A7,
SLC9A1, NOX3, SNTA1, PKM, F2R, BACE2, SDC2, CD68, ERBB4, STAT1, TXN, LNPEP, TRIM72, GYPA, SLC1A3, SLC34A1, GJB2, RAG2, RET, SLCO1C1, CTSC, SMAD5, TH, DLG1, ERBB3,
BSN, BMP6, FPR1, CD1C, SPHK1, GHR, SLC28A1, ST8SIA2, GRM1, ITGAV, WAS, ENGASE, ATP2A2, GNAS, TBK1, TRPC5, AOC3, KCNJ10, IDE, SLC10A2, MFGE8, AKAP13, TLR9, FGF23, PAK1,
ARHGAP1, CASP9, RGS3, NPY, GNB3, EXOC5, HBEGF, CATSPER1, SOS1, AQP9, BCHE, RACK1, CCL3, TACR1, CDIPT, RNASEH2A, FGFR1, IL3, SLC29A2, CYTH1, LRPAP1, NPC1, ARHGEF1, LY96, CRK,
KCNN4, SCP2, IRS2, HMGCR, PTPRC, AVPR2, NECTIN1, TSHR, PDC, PFN1, FGFR2, SEPTIN9, NOTCH2NLA, ATP2C1, SRGN, HM13, MEP1B, RAP1A, CLDN1, PLD1, SLC4A4, RGS7, CD1B, SLCO4A1, PGR,
NOTCH2, CD209, PRKN, KCNE1, GFAP, TRADD, SLC3A2, ATN1, ABCB11, RGS16, IAPP, RFXAP, CAPN2, PFN2, CLDN7, NOTCH3, GUK1, AGTR1, ITGA3, MB, KCNJ5, JPH2, TIMM44, SMAD2, GOT1,
SAG, UGDH, PLA2G4A, SLC27A4, DCT, DUOX2, IVL, MDH1, ITGB2, SLC22A6, GZMB, MYOF, ENPEP, MEP1A, LAMP2, CPM, LY75, THBD, CXCR4, CADM1, NFASC, TNC, ZP2, VAMP8, TGFBR1,
EHD1, CD3D, SLC4A3, SMO, MDH2, SLC11A2, SLC24A1, CDAN1, P2RY2, KCNJ1, ADRB1, TGFBR2, OXTR, NOD1, TUBA1A, PFN4, HMGA2, CA4, MSH6, ENTPD1, AXIN1, FCGR1A, MAPT, TRAF3, FOLR1,
PLA2G2A, SEPTIN6, PTAFR, CBLIF, ACKR1, HNF4A, KCNQ2, TRPM7, NFAT5, CUBN, A4GALT, PIGR, CFLAR, PGRMC1, CRP, CYB5A, SHH, HLA-G, UGCG, KCNH2, KDR, RASGRP1, GNG8, KCNJ3, SLC28A2,
PROM1, SLC22A8, PIK3C2A, FSCN1, NOXO1, AQP6, GP2, TRPM4, BDNF, EDA, NOXA1, ORAI3, B3GAT1, KEL, LSM4, SPAM1, FOLR2, GNB5, NPSR1, SLC14A2, CRH, HGF, SLC26A4, APC, TRDN,
NPC1L1, AKAP12, CTSS, HBA2, DRD2, RHD, SLCO1B1, PIK3CG, STX6, ANXA7, CREB1, SLC30A1, RAB10, SYT7, TGM1, HPX, CNTN2, MARCHF7, GOLPH3, VASP, ENPP1, PKLR, CLCN3, RFX1, SPTBN1,
TLR1, FSHR, DNM1, ACVR1, DLK1, HBA1, P4HB, AHNAK, SMPD3, PDGFB, INPPL1, EPB41L2, CS, KLRD1, CP, SGCE, SLC9A6, IL31RA, GAP43, CD2, COX5A, GALP, SGK3, ID1, COMT,
SDC4, PLCD1, PKN1, CEACAM1, PDXK, ITK, SNAP91, IGF2R, MGAT5, SLC5A1, IGF2, ILK, KCNA1, SHBG, RHCG, ADD1, HSPA8, SNTB1, DHFR, SLC20A2, SLC26A2, GLS2, PLCB1, BIN1, ICAM3,
SLC46A1, APBB1, SLC31A1, EPB41L1, GRIA4, SLCO2A1, PTPN1, CAPN3, CCR2, GPLD1, PDPK1, WNK1, UNC13B, RHCE, DMTN, RGS14, MAG, SLC34A2, THBS1, SLC2A12, SKAP2, LOXL1, NAPA, RAG1, TIMP1,
SYN1, ASAH2, SLC26A3, SCN4A, ALPI, HCK, MICA, ADRA1D, SLC6A19, RIPK1, GP9, C9, CFH, CD7, ABCC9, TMPRSS15, CALCRL, ATP6V0A1, SCN8A, PPARG, GCK, ERF, PTS, TRIP10, PCNA,
GLS, MYO5B, FUT4, NDUFAB1, UMOD, CASP10, ITGB4, RAPGEF1, SSTR2, MMP7, NME2, DCTN1, MOG, KL, NTRK1, FXYD5, GCNT4, NPHS1, SLC22A3, SLC51A, CDR1, LORICRIN, RAB1A, GIPC1, KCNA2,
KLRC1, ADORA1, S100A10, SLC9A5, SYTL4, FLNC, ENTPD5, TNS1, KAT5, SEPTIN11, RAMP1, ACKR5, FLT1, RRAS, SERPINB6, TLR6, CSF1R, RFXANK, FAAH, PFKM, PKD1P6, KCNC1, DTNB, SLC12A1, MAP2,
AR, MAPK1, CNTNAP1, LPL, CD27, FOXM1, SRI, BDKRB2, TCN2, SPAG9, DLL4, KCNJ4, SPN, NEXN, AKR1B1, SMAD9, AQP10, SCNN1G, SLC2A5, INPP5D, HPSE, PROS1, PLAT, CXCL10, AIF1,
PARD6A, GALE, S100G, RBPJ, RAB35, PHB1, HFE, RPIA, HJV, GLUL, TRPV2, MYO6, MN1, ENPP3, LOX, CHAT, SSTR5, IMMT, GJA8, DIABLO, CBS, ARHGEF12, NCF1, SCN5A, ASGR2,
MARCHF1, ESAM, DENND2B, LRP6, SELPLG, FLT3, FKBP1A, SDF4, RHBG, TIMM22, SERPINA6, NR3C1, GCNT1, SMAD6, P2RX4, SACS, GCNT2, TRPM8, ZP1, SERPINC1, MUC5B, PTGIR, MYO1A, ANXA4, SLC7A5,
UNC13A, SLC24A3, NLE1, PSMC6, NPTN, GAL, DHDH, DOCK1, LALBA, AFDN, MYO5A, SCN3A, PDGFRB, SLC25A16, PGF, DPEP1, AKAP1, ASGR1, SOS2, PDPN, RIC8A, DSG3, SMUG1, NCR1, ZP4,
IARS1, SEPTIN4, TJP2, MMD, DAPP1, S1PR1, SLC15A1, SLC1A1, JAK3, CTNND2, TRHR, RGS7BP, SNTB2, DPAGT1, ADRA2A, CASK, PVALB, PLA2G10, SLC38A2, DBH, SCNN1A, ATIC, IL6R, PDE4A, STEAP1,
ADCYAP1, ICAM2, LGALS4, JMJD6, IRF6, SEPTIN8, INA, LIM2, RALGDS, MTM1, MRPS7, SLC2A8, SLC51B, CD53, HSP90B1, SLC38A1, DGKA, RGS5, HMOX1, CD74, CLINT1, TYR, RGS8, ACTN4, MMP1,
CD163, GRM5, WNK4, EHD2, PRKD3, L1CAM, KCNN3, TNFRSF1B, EPCAM, TRAF6, HGS, ELP1, CTNNA1, RAB3D, TFPI, LTA, ACTN2, SMAD7, CDH13, CX3CR1, CAMK2G, NDUFB11, DOC2B, VAMP1, GGT2P,
P2RX2, NOS2, ABCG1, ACR, ADD2, SSTR1, RYR2, CXCL1, SLC22A5, UGP2, LRP5, MAP2K1, CD24, ATP2A1, NCF1C, ODC1, MYOD1, CHRD, MAP4, GJB6, EPX, GPR176, GDF5, FKTN, COL17A1,
SLC15A4, PIK3CA, SLC16A8, RGS19, GHRH, MYO1C, ENTPD3, MAP3K20, NLRX1, PICK1, LATS1, P2RX1, FCGR2A, SEPTIN2, PPIG, RAB5A, TTN, SLCO1B3, APOH, GRIN2B, PHEX, F2RL1, GSK3B, NFKBIA, CYP2B6,
MYO1E, TIRAP, GJA3, ACE2, PRTN3, SMAD3, PTGDS, SLC25A3, CD6, PTH1R, AP2B1, TPM3, RIPK4, DAB2, HES5, CRHR1, CR2, RPSA, ANO1, HMGB1, ATP1A3, CHRM2, KSR1, RAB4A, SLC36A1,
SLC6A6, USP9X, ACVR2A, SORT1, SLC9A9, CRY1, RAB11B, CAVIN2, MPI, POTEF, RHOB, SERPINB1, ADM, RGS1, CSF1, TAPBP, TNFRSF14, TPO, MC4R, EDN3, WASL, C5, LAG3, GLA, DVL1,
PGLYRP4, TRPM3, CSN2, RGS12, SLCO2B1, CTSG, RGS6, KLK11, FRS2, ARHGAP35, LMAN1, HTR3A, TLK2, HLA-DPB1, TSPAN1, GPR162, ABCB6, CXCR2, ACVRL1, EPOR, CENPV, ID3, APBB1IP, RRAS2, OSTC,
ENG, GPC1, IL5, ATP2A3, FST, BSND, RAB43, RASA3, PLCB2, PYY, ANO6, ACT, HAS2, CHGA, GPHN, ESX1, RGS11, LILRP1, IL7, PPP2CA, HAS3, AOC2, FGR, MBL2, CA12,
PPBP, ABO, HSPA9, APLP1, VDAC1, MMP3, SLC19A1, FCGR3A, GRIN2A, SGMS2, NNT, RGN, ALAD, ACTG2, CEACAM8, MGP, C8B, PDCL, KCNA4, CYBRD1, TGFB2, RIC8B, SERPINE1, ADRB3, PMEL,
APEH, CEL, ACTN1, BGLAP, CCL25, PALS1, PGLYRP3, SYNE1, TIMM17A, CLDN4, ENPP2, GPSM1, MUC16, STXBP2, JAG2, AIFM1, NRG1, ENTPD8, MACF1, FZD1, GANC, FOLH1, HCN4, PDYN, CILK1,
TLR3, OPRK1, CHIA, NPEPPS, PRLR, FCGRT, SLC9A2, ENO2, XIAP, AREG, CSH1, SEC23B, AGL, CD8B, C4A, PLB1, CCKBR, PIK3CB, NME4, KLK3, IRAK1, TYROBP, KLRB1, PTGER4, ABCG5,
SCNN1B, SPTBN2, ALLC, WNT3A, PRIMA1, MTHFR, GZMA, NEU1, HEY1, TLCD3A, GSTM2, POR, ABCG4, HTR1A, AFP, RASD1, POTEI, GH1, CD33, TIMM50, CD2AP, OPA1, FGF7, CD207, FCER2,
EDNRB, GPI, PRDX6, RYR3, CLCNKB, MC2R, NR3C2, PIR, ARHGEF7, CYCS, CLDN5, IL1R1, SERPINE2, CNOT2, FCGR2B, SPTBN4, NOS1, SHKBP1, PTK2, NEU2, GDF9, DMRTA1, TRPM1, GC, PPP3CA,
HTRA1, FADS2, CSH2, MUC2, ATP1A2, CCL5, KCNQ3, RBSN, RPS6KB1, ACSL1, PPIA, SLC39A6, LBP, FYB1, C6, SLC5A4, BCL2, CLU, CXCR3, DMBT1, SCN2A, ADAM12, ICMT, FGFR3, NCF2,
SEPTIN3, EPHA2, S100A9, TICAM2, SLC26A6, DUOXA2, C1S, INPP5B, ACAN, RAPGEF3, HPR, PPP3CB, FNBP1, F10, SLC31A2, JAK1, BIN2, OSGEP, RAB3B, UCP1, CLIC1, CRYGD, RAB25, KIR2DL1, MMEL1,
VPS4A, CELSR3, CTNNA3, UCHL3, ECE1, RAPSN, IDH2, HRH1, F8, ENO1, GPBAR1, TGM2, SSTR3, SPRY1, JPH1, AGT, SLC5A7, ITGB7, SLC47A1, PGK1, MCHR1, SYPL2, DES, CA1, CYTH2,
SLC4A11, PPP6C, EIF3A, SLC22A1, PPP3CC, P2RX3, CA9, CD1E, ORAI2, TIAM1, STXBP4, SYTL2, CDKN1A, AGER, KCNK9, MYO1B, RNASE3, BIRC5, ABL1, USH2A, LYVE1, ATP8A1, CCL21, PPP5C, SOCS3,
BEST1, SLC2A6, CHKA, ALCAM, BCL2L11, LILRB1, PPP2CB, CD72, SLC40A1, NT5C, TGFB3, GJC1, CD177, APLP2, PPIF, CD37, GDNF, GNGT1, PAG1, ITGB6, GPC3, MCOLN1, PLCG2, PPP4C, ADAM9,
RAMP3, CLDN3, CCR3, MCM8, GABARAP, TRPA1, STX11, GFER, PPL, NQO1, NME3, ALK, MYOG, PNLIP, CAPZA1, CD200, EFNB2, EMB, IFNB1, MRAP, PTGDR, RDH11, NEO1, NUMA1, GANAB,
SLC14A1, CHRM3, CD8A, ICAM4, SOCS2, FUT2, CTSK, DAND5, C1R, GRIA2, PTPN13, PPP1R14A, CD248, IFNG, MICB, ARVCF, VAV2, MMUT, NME1-NME2, RICTOR, DAZAP2, SNAP25, CTRL, FER, BMP15,
MSX1, STX1B, NTSR1, ERC1, DNAJC5, F12, SLCO5A1, CEACAM6, AIRE, PKP1, IRF1, TFR2, IFITM1, LIPE, BAIAP2, TRPM6, ANO2, CTBP2, PPEF1, SLC34A3, SLC20A1, PDIA3, RGMA, SRRM1, SEPTIN1,
SCTR, FLG, GPRC6A, PNMA2, ENOX2, MTR, SLURP1, KLKB1, HRH2, ACTA2, IRAK4, CFD, SGCZ, B4GALT6, PPY, MPL, GNAI2, ATP7B, SLC7A8, MYO1G, PPP1CC, EGR1, RARA, CLCA1, SLMAP,
SRPX2, RUNX2, KCNE2, CERK, PIP4K2A, GLDN, MUC4, SLC39A14, FGD1, TSPAN16, ABCG8, CALD1, WNT5A, RPH3A, NRCAM, PACS1, IL13, OSBP, MYC, KCNK2, TNFRSF10B, LIN7C, GLE1, EMD, CNTNAP2,
C19orf48P, SLC18A3, ASIC1, GHRL, PPP1CB, PISD, TALDO1, CLNS1A, MYB, RAMP2, ADRA1B, PPP1CA, TTR, PLAUR, SNX27, MPDZ, CNTN1, TIMM10, SDCBP, GGT6, RCVRN, ADIPOR1, MFAP2, CFB, RAP1B,
ZYX, HADH, YKT6, PLPP3, SLC5A2, IGFBP3, CACNA1H, APAF1, ROCK1, IGBP1, SLC17A7, CCL13, PAH, FDX1, BDKRB1, GGT7, CACNA1G, PTK2B, AP1S1, GGT5, GGTLC1, NUCLEOLIN, FAP, APOB, CLIP1,
MIF, CDH11, SCD, MMP25, SLC39A1, RAB13, IDO1, CEACAM5, RHOD, CACNA1B, VLDLR, SLC23A1, UNC13D, SCAMP2, TYMS, LIN7A, DVL2, PLAA, EXOC6B, C2, FZD2, IL17A, PALM, PLEKHO1, CDR2,
PLVAP, PIGN, CKM, KLRC3, SH3GL2, SNED1, MARK2, CXADR, DUOXA1, TMED10, SLC30A5, YES1, ITGB8, KARS1, TLR7, PPP1R12A, LEPR, KITLG, SLC7A6, DHCR24, BCAM, FES, HEPACAM, EIF2AK3, IL7R,
HADHA, LCAT, ITGA7, KRT8, PICALM, SKAP1, FBP1, DGKG, ART3, CLEC4E, DPM1, VPS11, STC1, NTN1, RIMS1, CDK5, FASN, MCAM, FADS1, PRX, ROCK1P1, GLI1, MAML1, VIPR1, PLP1,
CCN2, ACTA1, TCF3, NELFCD, CXCL2, PAOX, CSNK2B, HP, PDE5A, ADORA2A, CRYZ, PTPRJ, DCTN2, PSD, SLC5A6, DLG4, TGDS, AP1M1, ITGA1, VAMP4, ALOX5, CA8, OPRL1, ANKRA2, CXCR1,
S1PR2, RGS10, CABIN1, ATP1B1, MSX2, GAD2, CXCR5, UBE2S, PROCR, SLC39A4, APOA2, CATSPER2, FPR2, GNAZ, FCER1G, USE1, CYS1, ENOX1, NF1, SLC1A6, UCP2, THPO, GDF2, DKK1, SLC27A6,
STRA6, CX3CL1, PRSS8, TOMM20, STEAP4, SLC2A14, MLN, DPP6, KDELR1, PLCB4, C7, HSD3B1, AANAT, CALB2, EPB42, HCN2, CNP, CFI, SLC5A8, PANX2, RAPGEF4, ATP1A4, TOB1, PPP3R1, CHORDC1,
MAL, HIP1R, CTSL, SLC13A3, FSCN2, GNLY, PTK7, GAS6, SLC22A2, TXNDC9, GSTM1, PIGP, PLTP, FSCN3, PIK3C3, NID1, SVIL, STX5, HLA-DRB5, LEF1, IFNGR1, NPHS2, CAPNS1, DPP8, CD99,
NBPF10, CLCA2, GJC3, SLC16A10, PEMT, INPP5A, CAND2, CA14, LARS1, COL7A1, NRP1, MIOX, ENTPD4, ST14, MLC1, RTN4R, DNAJC6, THOP1, AMY2A, SLC4A2, PTPN6, EVPL, ATP1A1, PRODH, PDE3B,
ABCA7, PHB2, CDK4, PF4, CYP2E1, ZBTB7B, CPD, KIR2DL3, TMPRSS6, NMT1, GRK1, SCRIB, VTI1B, CLCNKA, AATF, DCN, LGI1, GAB2, BMP1, IFITM3, SORL1, BAK1, SWAP70, FGFR4, COL18A1,
FOXN1, ANO5, SYT2, CFL1, SORBS1, ITM2B, MRAP2, FZD4, PKD2L1, SEPTIN12, ATP6V0A2, STAT6, ARHGDIB, RAB11FIP1, SLC7A11, NDUFA1, GAA, TBC1D1, SOD3, DST, CALHM1, ARG1, CA3, RAB27B, S100A8,
RPE65, SLC6A3, STAR, PNOC, HEPH, AQP11, CYSLTR2, NCK1, SPPL2A, CFHR1, ZDHHC2, SCN10A, MSMB, SLC7A9, P4HTM, ISYNA1, TBXA2R, SPPL2B, CD52, RUNX3, HPCA, LTB4R, CRB1, TPT1, PLA2G6,
UGT1A1, SMURF1, HSF4, PCSK7, DEFB4A, ATP8B1, MEOX2, RNPEP, DEFB103A, CCR1, SOCS1, S100A11, GPR148, MERTK, EPN1, SYNJ1, DYNLRB1, STK38, CASP2, GP6, PTOV1, SIGLEC10, FFAR4, SLC29A4, GNAT3,
CCL4, TOMM40, LHCGR, S100B, BMP5, BLNK, IFNA2, CYP51A1, SLC60A2, CASD1, PRDX5, ACTR2, HIF1A, GIT1, BORA, GBA1, MC1R, LIF, DOCK5, SERPINH1, BMX, TOP1, CMA1, GJD2, BPI,
CLCA4, AMFR, PSMA7, UGT1A4, HDAC9, MYBPC1, NPC2, MYL12A, CKAP4, AXL, LPAR2, TPI1, FABP3, ARHGAP18, IBSP, GHSR, LSP1, MUC7, EHD4, GNE, DRD3, PMP22, CNGA3, REL, C1QTNF5,
KCNQ4, ASPH, FFAR1, KIF5B, DIAPH3, CLPP, SLC26A11, DNAJC19, TAMALIN, BASP1, IL2RG, PDSS1, SEPTIN14, CD70, KLHL27, ASRGL1, MUSK, CHRM1, CLCN1, LDHA, SLC44A1, COLQ, CARD9, PPA1, HYAL2,
SERPINB8, SHMT1, FKBP2, IL15, GPR4, STARD13, PPP3R2, PSAP, PITPNB, STX8, WT1, PTPRB, AGAP2, NEB, KMT2A, IGFBP1, ICAM5, GABBR1, PTPRZ1, STX16, SLC38A5, ATP5F1E, PCLO, OLR1, TLR5,
BCL10, FKRP, ID2, TCIRG1, UBE2K, SLC8B1, PAPSS1, CLCN5, CLTRN, DCXR, PKP4, LPP, RBMS2, DPP9, SRF, CTNNBIP1, MARCKSL1, SLC6A20, SNTG1, CASP7, ITLN1, EEF1A1, DBN1, SNX9, UGT1A5,
GJA5, SCN1B, LAT2, SLC5A11, CRYAB, NPTXR, PTGS1, PTCRA, MOGS, AHSG, ARHGEF25, PPP1R16B, ARPC3, NOSIP, GPR3, TMOD4, EPGN, GRPR, PAQR7, DLG3, SEPTIN10, NPPC, SPARC, COL13A1, CHL1,
PLIN1, NR1H4, PAK2, RB1, CNTF, FABP6, DEFB126, ACVR1B, ELF3, ATR, TMEM259, RIPK3, ADAM15, CYP2J2, ARPP21, UGT1A9, TMEM11, DSG1, STK11, SLC24A4, HEXD, ATP6AP1, SLC22A11, ARHGEF9, GJA4,
ART1, LMNA, DNM1L, PACSIN2, ADK, SERPINA2, NRG2, SCIN, PAX7, NME1, RTN4, WNT2, PLA2G2D, MARK3, HLA-F, HCG4P11, DYRK1A, NEU4, SHC2, EPO, GIP, ATM, MPZ, PNPLA2, GNGT2,
DRD4, NOSTRIN, PNP, NRXN1, UGT1A7, UGT1A3, SLC44A2, MMP13, DHX9, MAL2, SLC12A2, UGT1A10, APCS, HNRNPU, CYP1A1, ATG16L1, LBR, PAX2, UGT1A8, COLEC12, CCL19, MLKL, TCHH, ANGPT1, CAPN10,
UBC, ZNF706, SLC39A2, ADGRA3, SPINT1, KRT18, NES, ATP5PO, SEC61A1, SOD1, GPR37, DEFB103B, SRP54, CALN1, TNNT2, HCN1, CDK1, GPR135, ERG, SYNM, EEF2, HSPG2, ESYT2, SIGLEC11, RIMS2,
CDKN1B, UTS2, AP2S1, ASB14, CERT1, TMC6, CYLD, S1PR5, FBXW7, B3GALNT1, ECT2, NDRG1, GRK4, RAB3IL1, MARVELD2, CYP27B1, LAX1, SLC10A7, SPHK2, F9, PDZK1IP1, PLSCR4, ZMPSTE24, SLC37A1, SLC13A2,
NDUFA5, TGFA, FXYD3, B4GALNT2, CNGB3, UNC119, KRT38, TIMM9, HOMER1, CHPF, HCRT, NCS1, TFDP3, GRB7, SLC4A5, IGFBP2, KRT7, TNMD, MYO7A, CNMD, TNFRSF10A, CAMK2B, GRB10, ITCH, TSKU,
VANGL1, PLEKHA2, MAEA, GIT2, KIF23, HPGDS, STRN, PPP1R9B, SLC2A9, ADD3, RELN, ADRA1A, ADIPOR2, ZXDC, MASP1, LILRA6, PAFAH1B1, PON1, SNAPIN, RPS6, GLP1R, IFNAR2, GATA3, TARP, C3AR1,
PROM2, KRT20, RER1, ADAP1, CYP1A2, HEY2, TYK2, BTC, RBM10, PVR, PREP, NISCH, PHF12, DERL1, C1QBP, CALML3, MX1, OTOF, SLK, GAS1, XK, LILRB2, MELTF, SPPL3, KCNJ14,
SCUBE2, GRIP1, SAA1, MON1A, DOK1, MS4A1, VANGL2, HADHB, PLIN2, CDH6, SFTPA1, UPK1B, MPIG6B, PRKG1, CXCL16, CGN, MYO10, COA8, DSG2, APBA1, C5AR2, AZU1, TES, KCP, CRKL,
CCDC88A, HTT, DOCK2, SIL1, SNX1, UCP3, NAALADL1, FRY, RASGRP3, PIKFYVE, ATP6V1B1, GOPC, HAND2, MAPK11, NPR3, CSNK2A1, CDK2, MSMO1, VCAN, CALCOCO2, ERAP1, STX7, GPR68, UBE2H, AKT3,
NGB, PSTPIP1, CPLX1, DEFB1, ADO, MUC3A, KIRREL1, IGHV3-9, PCSK6, OSM, WNT1, TJP3, ACP2, SERPINA7, CACNA1C, ACSL6, SLC2A4, RNASE7, BMP3, TULP1, NHERF4, DYNC1H1, MYH9, SLC23A2, RASGRF1,
GSS, PTPRA, CHIT1, ASPN, ITGAD, STAT5B, SOX9, LRBA, PPME1, CYB5R3, TIPARP, VCP, SERPINA5, PTGFR, IRAK3, SLC25A20, CYTH3, MNX1, TEX101, TMOD1, BECN1, EXOC4, CD320, CORT, GJB3,
ASIC2, NFATC1, CTNNA2, SCN1A, GLIS2, ARHGEF17, EFNA5, NCF4, ZNF77, PPFIA1, CDCP1, TCF12, HPD, RPS27A, MYH6, KCNE3, SREBF2, RAB40AL, ABCC5, FCN2, GRIK4, DNASE1, CHGB, SCAMP1, PIK3CD,
RAB2A, PYCR1, IL18, CLASP2, TMTC1, MMP10, CLDN16, DPT, IFNAR1, ALG11, TBX21, ALG1, DGKQ, PTMS, CNTN3, GOSR2, RAP2A, KLRC2, GSTP1, NCLN, CEACAM7, KLHL2, LGALS3BP, SLC5A3, XDH,
CDX2, VDAC2, CSF2RA, PDZD11, EPHA8, PMP2, SLC10A6, PLEC, ROCK2, KCNJ16, SLC26A8, UPK3A, NIM1K, SLC10A5, IL4I1, GPANK1, SERPING1, ITPKB, TXK, CLC, FUT3, MIF4GD, MCRIP2, GP5, MTSS1,
KRT10, IRAK2, KLK1, PRRC2A, SLC22A9, OGDH, LUM, SFTPB, SLC32A1, ARSH, HLA-DRB4, MDM2, SLC9A7, HDLBP, CXCL11, ITGAX, GRK5, EPHB4, SLC9B2, PLLP, UBB, CRLS1, HBE1, FLNB, CACNA1F,
PDP1, ATAD3A, RPL39P5, TLN1, EFNA1, RCE1, TFAP2A, CLPX, ADAM8, REM2, TGFBI, XBP1, HIP1, AZGP1, PDLIM7, MIXL1, LARGE1, MDK, CD28, PDCD1LG2, ACVR2B, ESCO2, MECOM, MLST8, CCR6,
METTL13, TPSG1, SETD7, VPS4B, MYH1, OSTM1, SRRM2, FCN3, RAB22A, KIR3DL2, ACAP2, RGS20, NOTO, ASPSCR1, SLC39A8, CRISP1, KCNE4, GAPVD1, ACO2, CRYGS, CLMP, SIK1, CLEC6A, PPAN, COL1A2,
ACD, UPK1A, PDXP, TMBIM4, SAMHD1, EPHX2, PAX5, ATP8A2, LDB3, SP8, NMB, AKAP5, LPCAT3, SNHG12, CES1, CD200R1, DNAH9, BRS3, HMGA1, LMAN2, SYT3, SLC6A8, CALCR, PCSK9, TMPO,
PRDM1, MAOA, CYP7A1, B4GALNT1, EN1, IL1RN, FAT1, LIMK1, ATG5, CYP2C9, HMBS, CRNN, CA7, FDFT1, GNA12, IL12B, KLF10, HLA-DQB3, CPB1, CKB, WNK3, IQGAP2, PDE4D, RNGTT, STON2,
SLC19A2, SUMF2, RAB11FIP2, CNTN5, TECR, KCNK4, CIB1, CLCN6, SLC35B2, CDC50A, RIN1, CFHR2, POMGNT1, SYT4, EPHA1, NUCB1, GML, KCNB1, CDH4, S100A4, PTN, YWHAB, GNAI3, CNTN4, SLC25A18,
ACYP2, SGTB, H2BC7, H2BC4, F11R, FLVCR2, CABP1, ABCC6, ACYP1, DSC3, MAP4K5, GALC, PERP, TNFSF11, SH2B1, ROS1, SHPK, NECTIN2, MRS2, MCOLN3, DNAJC14, MCOLN2, ARSA, DNAH14, DNAH12,
NMS, BCKDHA, FZD3, TNNI3, PNPT1, P2RY6, MCTS1, FNDC1, HGFAC, SERPINF2, POU2F3, PCYT1A, PANX3, RGS18, TBX1, BBS2, PODXL, RGS9, CGA, BCAP31, TRAF2, MADD, SLC41A1, GLTP, UBQLN1,
KRT1, SLITRK1, LANCL2, GLRA2, SH2D3A, DNAH5, RBP3, CTDSP2, ATP13A1, TFF3, KIF13B, SLC17A6, KIF16B, SLC43A2, CACNA1A, SLPI, ACTR3, SLC11A1, POLDIP3, NEUROD1, SLC26A9, RAE1, SUCLG1, EIF4EBP1, DGKZ,
FZD7, STEAP3, CXCL14, SLC13A5, GRAP2, DOCK3, SRR, SLC4A8, CYP20A1, RASAL1, LIFR, PTTG1IP, SLC4A10, DVL3, TTPA, ANTXR1, VEGFC, NIPA1, RASD2, STEAP2, GPR12, DPYSL5, TEK, RAB3C, DPEP3,
DGKB, PPBPP1, ATP2C2, KCNK10, SYVN1, H2BC26, H2BC18, STK4, H2BC5, H2BC9, CCND2, EPS15L1, KCNC4, GDF15, ITGB1BP1, ABHD14A, CLEC4M, CARD11, EPHB3, DPEP2, POPDC1, SRPRA, PRP4K, VTA1, LSS,
NLRP3, CD3E, GRM2, TSPAN7, CCL20, H2BC1, MAPRE1, CNOT1, PIP5K1C, SGSM3, MDGA1, BTNL2, PPARA, SORD, ZDHHC9, PRKCD, KCNQ5, BCAR1, TNFRSF11A, VAV3, SLC7A7, SFTPC, NTF4, ESYT1, XPO1,
TREM2, CYP3A4, APBA3, S1PR4, TSPAN2, PLA2G5, IL11, OXSM, TUBA1C, PI4KB, SDS, LCN2, RNASE2, GDE1, GNG2, F7, PAM, FCHO1, CAPN1, OGT, SMAGP, CLDN11, PATJ, ZXDA, STAP2,
DDR1, ENPP7, SLC6A14, BOLL, TRAF1, COX18, TLK1, TPBG, NDST1, MIPEP, ZNF135, NAGA, MMP8, GAK, SOST, CLIC3, PKDREJ, ATL1, VAMP5, NEURL1, PHF20, MFN1, ATP5PF, SNX18, MARCHF8,
WNT11, MYOT, HSPA2, DCLK3, SP1, PKD1L3, IGFBP5, ROR2, LDHB, SLCO1A2, DSC2, TREM1, TNNT1, PCK2, OAT, SEMA3A, NLGN2, PCTP, CDC42SE1, SLC12A6, TAS1R3, ABCA2, PITPNM1, HTR3B, SCEL,
DEFA1B, SDC3, IGHV5-51, PCK1, WWP2, KIF3A, SLC6A11, RGS17, PNMT, LGALS9, HSD11B2, DOK3, EPHA4, ASAP3, GPSM3, HK2, PLEKHG2, ARL3, FZD8, SLC26A5, AVPR1B, KCTD12, PRDX2, MLANA, TNFRSF11B,
AMER1, SLC52A1, SEZ6L2, ABCB9, AHR, LAPTM4A, FOXO1, SSTR4, FCHO2, CSPG4, GGH, PKHD1, CDH17, KCNK3, NLN, VPS28, MTO1, AXIN2, CTSZ, MUC17, IFT122, POLL, AAK1, CATSPER4, CCR8,
ACOT7, ANXA11, PEA15, LGTN, H2AC20, COL6A1, H2AC18, H2AC19, IGHV4-39, YJU2B, PCSK4, CRB2, IFITM2, DBI, SLC30A4, RANGRF, SNRNP40, SMURF2, KCNJ9, ISL1, CERS4, CLCN2, FPGS, CSF3, EFNB1,
GRIA3, SYTL5, SREBF1, CRHR2, IRF3, LY6E, RBFOX3, PRDX1, VNN2, SLCO6A1, PSCA, PYM1, PHYH, ROM1, ARL4D, NPL, GRHL1, SH2B2, PGLS, DEFA1, CDC14A, OPN4, BCL6, DYNLT1, PITPNA,
STAT5A, SHOC2, RTP1, HBB, SLC6A15, HPN, SLC7A4, SLC26A7, SLC12A7, BST1, AJAP1, MSTN, LY9, CCNY, GALT, HDC, NBL1, PGAM1, AICDA, TNFRSF13C, ADAM19, FMNL1, DDOST, SEPTIN7P2, VEZT,
RNF112, ANOS1, HCCAT5, ZPBP, MYLK3, PDGFRA, PTPN9, CLASP1, UXS1, ITSN1, SLC10A3, ARAP1, VPS53, ATRN, AMY1C, AMY1A, AMY1B, SLC17A3, MASP2, HTRA2, GGA1, APLNR, RAB4B, CLN3, ATOX1,
ELN, PPID, PHGDH, SLC13A4, AKAP17A, TIMD4, RND1, MIB1, ARL8B, HDAC4, SLC27A5, PRKCQ, CCN3, GRIK1, KCNAB2, FBXO17, NIT1, TRIAP1, S100A13, VIPR2, PKP2, HOXA10, OMD, SEMA7A, CTBP1,
CCL22, GNL1, OCRL, ISM1, KLK4, APBB2, S100A6, HEYL, CRTAM, GART, KRT13, ZNF354B, TMPRSS11D, ULBP1, CD226, PTPRF, CAVIN3, PRMT8, RAB12, CATSPER3, SH3KBP1, MUC15, SLC6A5, CLEC3B, DGKD,
MGAT3, LRP8, RIGI, DIAPH1, PTK6, GCDH, TPRG1L, SLC17A5, ADRA2C, GYG1, ASNS, MAP4K2, VAMP7, SEMA6C, FECH, IHH, LYPLA1, LMLN, MLNR, SARS1, SCARA5, AMBP, TRIM37, IL1RAP, SPON1,
SHC1, CCL11, FRZB, IQGAP3, CDH23, CD14, DNER, SYNPO, PAM16, FBL, PACS2, ARF5, FGFRL1, MAOB, TNK2, HOPX, SLC47A2, WARS1, BANF1, KAZN, XKR8, EXO1, NONO
